Organism: Canis lupus familiaris
Source: Gene Ontology annotations
Aspect: biological process
Evidence codes: IBA biological aspect of ancestor; IEA electronic annotation; ISS sequence or structural similarity

Genes annotated directly (7):
- PRRG4 (proline rich and Gla domain 4): involved in, IBA
- MMP9 (matrix metallopeptidase 9): involved in, IEA; ISS
- PRSS2 (serine protease 2): involved in, IEA; ISS; IBA
- CASP3 (caspase 3): involved in, IEA; IBA; ISS
- TPP1 (tripeptidyl peptidase 1): involved in, IEA; IBA; ISS PMID:14609438
- F9 (coagulation factor IX): involved in, IEA; ISS
- PRRG3 (proline rich and Gla domain 3): involved in, IBA

Genes annotated directly: involved in, IEA (294):
PRSS57, F2, TMPRSS9, GZMB, KLK4, ADAM8, TLL1, PRSS27, TMPRSS13, LNPEP, PRSS23, MASP1, MMP19, MMP7, REN, TYSND1, PAPLN, C1RL, SENP3, PMPCA, SENP2, TMPRSS11G, PRSS58, SENP8, KLK1,
GZMA, ADAMTS18, TINAG, LOC485601, CTSW, CPVL, LOC489748, AEBP1, MMP1, CTSF, CPXM2, KLK13, MMP23, AGBL5, ELANE, MBTPS2, SCRN3, ADAMTSL4, ECEL1, KEL, KLK11, PRSS35, CASP6, TMPRSS11F, SPG7,
COLEC10, PCSK7, PMPCB, ADAM7, PRSS59, SENP5, A0A8I3P5C4, DPP3, PM20D2, PRSS53, PRCP, CPN1, C2, EML3, CFB, CLPP, METAP1D, ADAM9, ZMPSTE24, PSMD8, PRSS50, LGMN, ACE2, CTSV, ESPL1,
ADAM10, CTSC, MST1, A0A8I3P9Y0, NLN, MASP2, DPP10, PCSK2, CAPN14, THSD4, SPCS3, ADAMTSL5, CTRL, VASH1, CASP7, TRABD2B, TMPRSS3, CPZ, CTSS, MEP1A, A0A8I3RRI7, TMPRSS6, CTSH, ECE2, MMP2,
ADAM19, IDE, SCPEP1, TRABD2A, PCSK4, ENPEP, XPNPEP1, CFD, PREP, RBP3, TLL2, CTSL3, AMZ2, LOC479874, CMA1, DPEP1, PLAT, RNPEP, CPA2, BACE2, METAP2, F7, PAMR1, ATG4B, LOC100049001,
CPD, PITRM1, HTRA2, CAPN9, KLK7, FAM111A, PCSK1, MMP11, PRSS32, PRSS55, LMLN, DHH, MEP1B, LOC476356, ACE, SPRTN, ADAMTS15, SCRN1, CASP2, SHH, DPP4, CFI, PARL, DPEP2, ST14,
TMPRSS2, A0A8I3N564, ADGB, DPP6, AMZ1, CFLAR, CASP10, A0A8I3NV42, UQCRC2, ADAMTS3, A0A8I3MXZ2, TMPRSS4, LOC100684662, APH1A, FURIN, HGF, CLPX, KLK15A, MALT1, AGBL1, KLK14, PHEX, PCOLCE, SCRN2, ACR,
DDI2, TMPRSS12, TPP2, CASP9, KLK8, DPP7, SVBP, BEND5, MMEL1, TMPRSS15, METAP1, PRSS12, PRSS37, TMPRSS5, KLK12, MMP8, ECE1, MMP13, MMP12, CASP4, AGBL3, KLK10, LOC482175, MMP17, IMMP1L,
PIGK, BLMH, LOC119878448, PGPEP1L, PRSS33, LOC119881700, MMP27, ADAM17, TMPRSS7, TMPRSS11D, COLEC11, A0A8I3S3H5, PLAU, CTSZ, CAPN8, CPM, IHH, CASP8, C1R, CASP14, AGBL2, PRSS61, CTSG, LONP2, PRSS36,
CTSB, PRSS8, TMPRSS11A, KLKB1, ATG4A, MME, CTSO, MMP26, MBTPS1, PRSS22, ANPEP, CASP16, CIROP, HPN, ASTL, MMP15, CAPN3, CNDP1, PCSK6, C1S, CORIN, PRSS51, OMA1, APH1B, MMP14,
KLK5, LOC482172, ADAMTS17, CPXM1, THOP1, ADAM18, MMP16, MMP20, KLK9, PRSS48, OVCH2, MMP28, CTSK, PRSS16, KLK2, GZMK, MMP24, MMP3, A0A8I3N876, F11, HGFAC, PGPEP1, ATG4D, TINAGL1, CTSA,
CASP12, SENP1, BMP1, SENP7, BACE1, DHODH, LTA4H, MMP21, LONP1, PCSK5, MIPEP, AFG3L2, AGTPBP1, MMP25, ENDOU, CPE, APEH, PREPL, LOC102151714

Genes annotated directly: involved in, IEA; IBA (106):
RNPEPL1, ADAMTS20, CAPN7, HTRA4, ADAM15, ADAM29, YME1L1, ERMP1, CAPN12, LOC119869018, ADAM33, DPP8, LOC119876498, A0A8I3NGL4, HTRA1, PGB1, ADAMTS13, ERAP1, ADAM28, PRSS38, CPA1, CAPN10, A0A8I3S364, ADAM22, ADAM12,
CTSD, NPEPL1, LVRN, ADAM11, LAP3, LOC448801, LOC475575, ADAM1A, NRIP2, ADAMTS12, CPO, LOC119872887, NRIP3, ADAMTS16, F12, DPP9, LOC483802, ADAM2, CPA3, CYM, CPA4, CAPN1, CAPN11, LOC475521, ADAMTS6,
CAPN5, PRSS54, ADAMTS19, A0A8I3QCN3, LOC486076, ADAMTS4, PRSS56, LOC482849, NPEPPS, CPA6, CAPN15, CELA1, HABP2, LOC100688918, NRDC, LOC479649, CPB2, ADAM21, LOC119877581, F10, TRHDE, CAPN2, CPA5, LOC607729, CPB1,
ADAMTS9, LOC478196, CAPN13, CTSE, ADAMDEC1, FAP, PLG, PGB2, ADAM23, CTRB2, ADAM20, ADAMTS2, A0A8I3N5M8, LOC119881487, DDI1, ADAMTS5, A0A8I3RW70, ADAMTS8, LOC609323, PROC, ADAMTS1, ADAMTS7, PGA, HTRA3, A0A8I3PP67,
ADAMTS14, ADAMTS10, DNPEP, A0A8I3S664, NAPSA, LOC478220

Genes annotated directly: involved in, IBA; IEA (8):
LOC119874625, CPQ, PAPPA, PAPPA2, XPNPEP3, LACTB, CNDP2, UFSP2

Shown not to apply (1):
- CAPN6 (calpain 6): involved in, IBA

Further genes annotated to more specific terms (48):
ATG4C PSENEN RCE1 SPCS2 ATP6AP2 APOH CD163 CUZD1 MYH9 SDE2 TMEM208 SRGN STOML2 NCSTN PCSK1N SLC30A8 CSTL1 DAG1 ACTMAP ATP23 HM13 VSIR MYRF SPPL2A YIPF5
RHBDD1 MSR1 SPPL2C PISD TGFB1 SCG5 P4HB SCARA5 SEC11C NLRP1 HP SPPL2B PGK1 CARD8 FGG PSEN2 CD5L FGB OGT PSEN1 MAFB MYRFL SPPL3

GO term: proteolysis
The hydrolysis of proteins into smaller polypeptides and/or amino acids by cleavage of their peptide bonds.
Identifier: GO:0006508
Synonyms: peptidolysis
Parent terms: is a protein metabolic process
Child terms with annotated genes: protein processing (140); membrane protein proteolysis (28); self proteolysis (5)
